GLIPR2
Homo sapiens, miEAA, NPInter mature

microRNAs (10):
hsa-miR-3126-3p, hsa-miR-589-3p, hsa-miR-148a-3p, hsa-miR-423-3p, hsa-miR-22-3p, hsa-miR-148b-3p, hsa-miR-520a-3p, hsa-miR-873-5p, hsa-miR-525-3p, hsa-miR-665
